Organism: Homo sapiens
Source: Harmonizome dataset TISSUES Curated Tissue Protein Expression Evidence Scores
Set type: tissue
Association: protein-tissue associations by integrating evidence from manual literature curation
Measurement: association by literature curation

Genes (10):
CXCL3, HBEGF, CLEC2A, GIMAP5, YWHAE, EHMT2, SLA, CXCL2, SNTB1, IL1B

Gene list: histiocytic lymphoma cell
The most common aggressive form of non-Hodgkin lymphoma. It occurs in both diffuse and nodular form. The large cells may have cleaved and non-cleaved nuclei. (BRENDA Tissue and Enzyme Source Ontology, BTO_0001738)
